Anuroctonus phaiodactylus: curated Gene Ontology annotations
Source: UniProt-GOA
Evidence codes: IDA direct assay; ISS sequence or structural similarity

extracellular region (cellular component, GO:0005576)
- phtx3 (Phaiodotoxin-3): located in, ISS
- phtx2 (Phaiodotoxin-2): located in, ISS
- Q6PXP0 (Phospholipase A2 phaiodactylipin): located in, IDA PMID:15066171
- phtx (Phaiodotoxin): located in, IDA PMID:15606762

hemolysis in another organism (biological process, GO:0044179)
- Q6PXP0: involved in, IDA (occurs in erythrocyte) PMID:15066171

phospholipid metabolic process (biological process, GO:0006644)
- Q6PXP0: involved in, IDA PMID:15066171

A2-type glycerophospholipase activity (molecular function, GO:0004623)
- Q6PXP0: enables, IDA PMID:15066171

calcium ion binding (molecular function, GO:0005509)
- Q6PXP0: enables, ISS PMID:15066171

toxin activity (molecular function, GO:0090729)
- Q6PXP0: enables, IDA PMID:15066171
